GO term: nuclear pore complex assembly
Species: Danio rerio
Database: Gene Ontology annotations
Description: The aggregation, arrangement and bonding together of a set of components to form a nuclear pore complex.
Identifier: GO:0051292
Synonyms: NPC assembly; nuclear pore assembly; nuclear pore biogenesis; nuclear pore biosynthesis; nuclear pore complex biogenesis; nuclear pore complex biosynthesis
Parent terms: is a nuclear pore organization; is a pore complex assembly
Aspect: biological process
Evidence codes: IMP mutant phenotype; ISS sequence or structural similarity

Genes annotated directly (3):
- ahctf1 (AT-hook containing transcription factor 1): acts upstream of or within, IMP PMID:18974873
- nup107 (nucleoporin 107): acts upstream of or within, IMP PMID:22965233
- nup93 (nucleoporin 93): involved in, ISS
